Organism: Xenopus tropicalis
Source: Gene Ontology annotations
Aspect: biological process
Evidence codes: ISS sequence or structural similarity

Genes annotated directly (1):
- tsku (tsukushi, small leucine rich proteoglycan): acts upstream of or within, ISS

Further genes annotated to more specific terms (2):
ctdspl2 sox9

GO term: bone growth
The increase in size or mass of a bone that contributes to the shaping of that bone.
Identifier: GO:0098868
Parent terms: is a organ growth; part of bone development
Child terms with annotated genes: endochondral bone growth (3)
